Organism: Homo sapiens
Source: miEAA, NPInter mature

microRNAs (5):
- hsa-miR-6088
- hsa-miR-423-5p
- hsa-miR-4770
- hsa-miR-143-3p
- hsa-miR-186-3p

microRNA set: DUS3L
